# endocrine signaling

Organism: Homo sapiens
Source: Gene Ontology annotations
Aspect: biological process
Evidence codes: IEA electronic annotation

The transfer of information from one cell to another, where an endocrine hormone is transported from the signal-producing cell to the receiving cell via the circulatory system (via blood, lymph or cerebrospinal fluid). The signaling cell and the receiving cell are often distant to each other.

Genes annotated directly (1):
- ADIPOQ (adiponectin, C1Q and collagen domain containing): involved in, IEA

Identifier: GO:0038002
Synonyms: endocrine signalling
Parent terms: is a cell-cell signaling; part of endocrine process
